# humoral immune response

Organism: Mus musculus
Source: Gene Ontology annotations
Aspect: biological process
Evidence codes: IBA biological aspect of ancestor; IDA direct assay; IEA electronic annotation; IGI genetic interaction; IMP mutant phenotype; ISS sequence or structural similarity

An immune response mediated through a body fluid.

Genes annotated directly (21):
- Bmi1 (Bmi1 proto-oncogene, polycomb ring finger): acts upstream of or within, IMP PMID:7926765
- Tnf (tumor necrosis factor): acts upstream of or within, IMP PMID:8879212
- Ifng (interferon gamma): acts upstream of or within, IDA PMID:17277142 | involved in, IBA
- Sh2d1a (SH2 domain containing 1A): acts upstream of or within, IMP PMID:12529646
- Ifnb1 (interferon beta 1, fibroblast): acts upstream of or within, IDA PMID:17277142 | involved in, IBA
- Tfe3 (transcription factor E3): involved in, IMP PMID:16936731; IEA
- Jchain (immunoglobulin joining chain): acts upstream of or within, ISS PMID:3079912 | involved in, IBA
- Ccr2 (C-C motif chemokine receptor 2): acts upstream of or within, IMP PMID:10899907
- Gpr183 (G protein-coupled receptor 183): involved in, IMP PMID:19597478; IMP PMID:23502855; IMP PMID:23682316
- Notch2 (notch 2): acts upstream of or within, IGI with Notch1 PMID:17658279
- Rbpj (recombination signal binding protein for immunoglobulin kappa J region): acts upstream of or within, IMP PMID:17658279
- Alox5 (arachidonate 5-lipoxygenase): involved in, IMP PMID:21224059
- Tnfrsf21 (tumor necrosis factor receptor superfamily, member 21): involved in, IMP PMID:11485735; IBA
- Tfeb (transcription factor EB): involved in, IMP PMID:16936731; IEA
- Foxj1 (forkhead box J1): involved in, IMP PMID:16339515
- Gata3 (GATA binding protein 3): acts upstream of or within, IMP PMID:17658279
- Traf3ip2 (TRAF3 interacting protein 2): acts upstream of or within, IMP PMID:15485634 | involved in, IBA
- Aire (autoimmune regulator): acts upstream of or within, IMP PMID:11854172 | involved in, IEA; IBA
- Lta (lymphotoxin A): acts upstream of or within, IMP PMID:7636227
- Mef2c (myocyte enhancer factor 2C): involved in, IMP PMID:18955699
- Notch1 (notch 1): acts upstream of or within, IGI with Notch2 PMID:17658279

Genes annotated directly: involved in, IBA (20):
- Gm13271 (predicted gene 13271)
- Gm13275 (predicted gene 13275)
- Gm13276 (predicted gene 13276)
- Gm13283 (predicted gene 13283)
- Ifna1 (interferon alpha 1)
- Ifna11 (interferon alpha 11)
- Ifna12 (interferon alpha 12)
- Ifna13 (interferon alpha 13)
- Ifna14 (interferon alpha 14)
- Ifna15 (interferon alpha 15)
- Ifna16 (interferon alpha 16)
- Ifna2 (interferon alpha 2)
- Ifna4 (interferon alpha 4)
- Ifna5 (interferon alpha 5)
- Ifna6 (interferon alpha 6)
- Ifna7 (interferon alpha 7)
- Ifna9 (interferon alpha 9)
- Ifnab (interferon alpha B)
- Ifne (interferon epsilon)
- Ifnk (interferon kappa)

Further genes annotated to more specific terms (227):
Adm, AI182371, Ang, Ang2, Ang3, Ang4, Ang5, Ang6, App, B2m, Bcl3, Bpi, Bpifa1, Bpifa5, C1qa, C1qb, C1qc, C1ra, C1rb, C1s1, C1s2, C2, C3, C4a, C4b,
C6, C7, C8a, C8b, C8g, C9, Camp, Ccl1, Ccl11, Ccl12, Ccl17, Ccl19, Ccl2, Ccl20, Ccl21a, Ccl21b, Ccl21c, Ccl22, Ccl24, Ccl25, Ccl26, Ccl27a, Ccl28, Ccl3, Ccl4,
Ccl5, Ccl6, Ccl7, Ccl8, Ccl9, Cd59a, Cd59b, Cd81, Cfb, Cfd, Cfh, Cfhr2, Cfhr4, Cfi, Cfp, Clu, Colec10, Colec11, Cr1l, Cr2, Crp, Cst9, Ctsg, Cx3cl1, Cxcl10,
Cxcl12, Cxcl13, Cxcl14, Cxcl15, Cxcl5, Cxcl9, Dao, Defa-rs10, Defa-rs12, Defa-rs2, Defa1, Defa10, Defa11, Defa12, Defa13, Defa14, Defa15, Defa16, Defa17, Defa2, Defa20, Defa21, Defa22, Defa23, Defa24,
Defa25, Defa26, Defa27, Defa28, Defa29, Defa3, Defa30, Defa31, Defa34, Defa35, Defa4, Defa40, Defa41, Defa5, Defa7, Defa8, Defa9, Defb1, Defb21, Defb22, Dmbt1, Elane, Exo1, F2, F2rl1,
Fam3a, Fam3d, Fau, Fcmr, Fcna, Fcnb, Fga, Fgb, Galp, Gapdh, Gapdhrt, Gapdhrt2, Gm5849, Gzmk, H2bc12, H2bc14, H2bc18, H2bc21, H2bc22, H2bc26, H2bc27, H2bc3, H2bc9, Hamp, Hamp2,
Hc, Hmgn2, Hrg, Igha, Ighe, Ighg, Ighg1, Ighg2a, Ighg2b, Ighg2c, Ighg3, Ighm, Il36rn, Inhca, Klk5, Klk7, Kng1, Kng2, Krt1, Krt6a, Leap2, Lgals3, Lgals4, Lgals6, Lpo,
Ltf, Masp1, Masp2, Mbl1, Mbl2, Mmp7, Nppb, Npy, Nts, Pf4, Pglyrp1, Pglyrp3, Pglyrp4, Pla2g1b, Pla2g6, Pomc, Ppbp, Rarres2, Reg1, Reg2, Reg3a, Reg3b, Reg3g, Rnase4, Rnase6,
Romo1, Rpl30, Rpl39, Rps19, S100a9, Slpi, Spag11a, Spon2, Sprr2a1, Tac1, Trf, Tslp, Vip, Wap, Wfdc11, Wfdc12, Wfdc13, Wfdc15a, Wfdc15b, Wfdc16, Wfdc18, Wfdc2, Wfdc21, Wfdc3, Wfdc9,
Xcl1, Zp3

Identifier: GO:0006959
Parent terms: is a immune response
Child terms with annotated genes: humoral immune response mediated by circulating immunoglobulin (28); complement activation (51); antimicrobial humoral response (183)
